# chaperone cofactor-dependent protein refolding (GO:0051085)

Organism: Homo sapiens
Source: miEAA, GO Annotations indirect mature

microRNAs (550):
hsa-miR-8081, hsa-miR-105-5p, hsa-let-7d-5p, hsa-miR-4789-5p, hsa-miR-4472, hsa-miR-6811-3p, hsa-miR-3692-3p, hsa-miR-5003-5p, hsa-miR-3689e, hsa-miR-6736-3p, hsa-miR-10a-5p, hsa-miR-16-5p, hsa-miR-503-5p, hsa-miR-32-5p, hsa-miR-1226-3p, hsa-miR-491-5p, hsa-miR-130b-3p, hsa-miR-526b-5p, hsa-miR-129-2-3p, hsa-miR-590-3p, hsa-miR-98-5p, hsa-miR-940, hsa-miR-302f, hsa-miR-3174, hsa-miR-5088-3p,
hsa-miR-4694-3p, hsa-miR-661, hsa-miR-548ar-3p, hsa-let-7b-5p, hsa-miR-4680-3p, hsa-miR-19a-3p, hsa-miR-4793-5p, hsa-miR-4477a, hsa-miR-6810-3p, hsa-miR-338-5p, hsa-miR-1276, hsa-miR-301b-3p, hsa-miR-4755-5p, hsa-miR-6069, hsa-miR-548f-3p, hsa-miR-504-3p, hsa-miR-211-5p, hsa-miR-135b-3p, hsa-miR-181a-5p, hsa-miR-30a-3p, hsa-miR-1268b, hsa-miR-15b-5p, hsa-miR-744-5p, hsa-miR-6881-3p, hsa-miR-522-3p,
hsa-miR-8052, hsa-miR-6750-5p, hsa-miR-4740-3p, hsa-miR-455-5p, hsa-miR-302b-5p, hsa-miR-371a-5p, hsa-miR-4255, hsa-miR-6734-3p, hsa-miR-586, hsa-miR-106a-5p, hsa-miR-410-3p, hsa-miR-146b-5p, hsa-miR-939-3p, hsa-miR-3202, hsa-miR-4524a-5p, hsa-miR-520h, hsa-miR-4796-3p, hsa-miR-3121-5p, hsa-miR-548ah-3p, hsa-miR-331-3p, hsa-miR-6760-3p, hsa-miR-3689a-5p, hsa-miR-3689f, hsa-miR-527, hsa-miR-5089-5p,
hsa-miR-93-5p, hsa-miR-4781-3p, hsa-miR-92a-3p, hsa-miR-142-3p, hsa-miR-1915-3p, hsa-miR-4465, hsa-miR-181c-5p, hsa-miR-520g-3p, hsa-miR-937-5p, hsa-miR-4677-5p, hsa-miR-4802-3p, hsa-miR-3916, hsa-miR-6821-5p, hsa-miR-330-5p, hsa-miR-4478, hsa-miR-3121-3p, hsa-miR-4295, hsa-miR-4698, hsa-miR-4257, hsa-miR-6801-3p, hsa-miR-326, hsa-miR-150-5p, hsa-miR-501-5p, hsa-miR-100-5p, hsa-let-7e-5p,
hsa-miR-597-5p, hsa-miR-6781-3p, hsa-miR-5589-3p, hsa-miR-3924, hsa-miR-1255a, hsa-miR-92b-3p, hsa-miR-30a-5p, hsa-miR-548bb-3p, hsa-miR-296-3p, hsa-let-7g-5p, hsa-miR-582-5p, hsa-miR-33a-3p, hsa-miR-1914-5p, hsa-miR-6516-3p, hsa-miR-383-3p, hsa-miR-6780a-3p, hsa-miR-18a-3p, hsa-miR-181d-5p, hsa-miR-6074, hsa-miR-6888-5p, hsa-miR-125b-5p, hsa-miR-532-5p, hsa-miR-544b, hsa-miR-3529-5p, hsa-miR-4284,
hsa-miR-122-5p, hsa-miR-5697, hsa-miR-1180-5p, hsa-miR-5006-3p, hsa-miR-4533, hsa-miR-5590-3p, hsa-miR-1827, hsa-miR-4731-5p, hsa-miR-6800-3p, hsa-miR-548d-3p, hsa-miR-7110-3p, hsa-miR-186-3p, hsa-miR-3973, hsa-miR-144-3p, hsa-miR-3689b-5p, hsa-miR-376c-3p, hsa-miR-5698, hsa-miR-4438, hsa-miR-3667-3p, hsa-miR-4283, hsa-miR-6083, hsa-miR-3674, hsa-miR-3606-3p, hsa-miR-524-5p, hsa-miR-941,
hsa-miR-26b-5p, hsa-miR-93-3p, hsa-miR-875-3p, hsa-miR-433-5p, hsa-miR-222-3p, hsa-miR-484, hsa-miR-4709-5p, hsa-miR-106b-5p, hsa-miR-6778-3p, hsa-miR-4726-3p, hsa-miR-495-3p, hsa-miR-19b-3p, hsa-miR-548a-3p, hsa-miR-187-5p, hsa-miR-32-3p, hsa-miR-2054, hsa-miR-3622b-3p, hsa-miR-3198, hsa-miR-15b-3p, hsa-miR-5583-3p, hsa-miR-4480, hsa-miR-4715-3p, hsa-miR-2053, hsa-miR-545-3p, hsa-miR-1227-3p,
hsa-miR-587, hsa-miR-6859-5p, hsa-miR-183-5p, hsa-miR-4262, hsa-miR-3666, hsa-miR-6859-3p, hsa-let-7f-5p, hsa-miR-7151-3p, hsa-miR-3125, hsa-miR-141-5p, hsa-miR-924, hsa-miR-205-5p, hsa-miR-30d-5p, hsa-miR-548x-3p, hsa-miR-584-5p, hsa-miR-627-5p, hsa-miR-301a-3p, hsa-miR-374a-5p, hsa-miR-664a-5p, hsa-miR-4768-5p, hsa-miR-5579-5p, hsa-miR-3668, hsa-miR-320a-3p, hsa-miR-623, hsa-miR-324-3p,
hsa-miR-335-5p, hsa-miR-302b-3p, hsa-miR-664a-3p, hsa-miR-4462, hsa-miR-6749-3p, hsa-miR-5011-5p, hsa-miR-3609, hsa-miR-3163, hsa-miR-373-3p, hsa-miR-508-5p, hsa-miR-6516-5p, hsa-miR-651-3p, hsa-miR-6817-3p, hsa-miR-1200, hsa-miR-4772-3p, hsa-miR-34a-5p, hsa-miR-7111-3p, hsa-miR-103a-3p, hsa-miR-4446-5p, hsa-miR-1306-3p, hsa-miR-6507-3p, hsa-miR-5692c, hsa-miR-6499-3p, hsa-miR-548g-3p, hsa-miR-20b-5p,
hsa-miR-1268a, hsa-miR-142-5p, hsa-miR-3149, hsa-miR-4307, hsa-miR-519b-3p, hsa-miR-4691-5p, hsa-miR-3064-3p, hsa-miR-149-5p, hsa-miR-335-3p, hsa-miR-4743-5p, hsa-miR-10b-5p, hsa-miR-424-5p, hsa-miR-3145-5p, hsa-miR-192-5p, hsa-miR-5696, hsa-miR-6086, hsa-miR-497-5p, hsa-miR-4650-3p, hsa-miR-5690, hsa-miR-370-5p, hsa-miR-24-3p, hsa-miR-3934-5p, hsa-miR-4447, hsa-miR-365a-5p, hsa-miR-2116-3p,
hsa-miR-212-5p, hsa-miR-4294, hsa-miR-6079, hsa-miR-3130-5p, hsa-miR-1206, hsa-miR-369-3p, hsa-miR-4309, hsa-miR-4495, hsa-miR-520e-3p, hsa-miR-4742-3p, hsa-miR-365b-5p, hsa-miR-6868-3p, hsa-miR-526b-3p, hsa-miR-1277-5p, hsa-miR-339-5p, hsa-miR-1234-3p, hsa-miR-6849-3p, hsa-miR-4713-5p, hsa-miR-5588-3p, hsa-miR-548am-3p, hsa-miR-431-5p, hsa-miR-6761-5p, hsa-miR-5093, hsa-miR-21-3p, hsa-miR-758-3p,
hsa-miR-195-5p, hsa-miR-1297, hsa-miR-4524b-5p, hsa-miR-7977, hsa-miR-548h-3p, hsa-miR-802, hsa-miR-6838-5p, hsa-miR-6845-3p, hsa-miR-6890-3p, hsa-miR-449a, hsa-miR-548e-3p, hsa-miR-548v, hsa-miR-3652, hsa-miR-520b-3p, hsa-miR-6787-3p, hsa-miR-518a-5p, hsa-miR-216a-5p, hsa-miR-6511a-3p, hsa-miR-22-3p, hsa-miR-6742-5p, hsa-miR-519d-3p, hsa-miR-5688, hsa-miR-519a-3p, hsa-miR-302d-3p, hsa-miR-6509-3p,
hsa-miR-548ac, hsa-miR-3162-3p, hsa-miR-365a-3p, hsa-miR-6502-3p, hsa-miR-3160-3p, hsa-miR-4753-3p, hsa-miR-548ah-5p, hsa-miR-30c-5p, hsa-miR-548n, hsa-miR-6501-5p, hsa-miR-6511a-5p, hsa-miR-668-3p, hsa-miR-6788-3p, hsa-miR-7162-3p, hsa-miR-6832-5p, hsa-miR-214-5p, hsa-let-7c-5p, hsa-miR-2116-5p, hsa-miR-224-3p, hsa-miR-6765-3p, hsa-miR-4633-5p, hsa-miR-4794, hsa-miR-200a-3p, hsa-miR-627-3p, hsa-miR-6514-3p,
hsa-miR-3671, hsa-miR-6504-3p, hsa-miR-6747-3p, hsa-miR-4641, hsa-miR-4272, hsa-miR-192-3p, hsa-miR-450b-5p, hsa-miR-30e-3p, hsa-miR-619-5p, hsa-miR-448, hsa-miR-1910-3p, hsa-miR-4773, hsa-miR-2682-3p, hsa-miR-548j-3p, hsa-miR-219a-1-3p, hsa-miR-1178-3p, hsa-miR-2467-3p, hsa-miR-4768-3p, hsa-miR-877-3p, hsa-miR-570-3p, hsa-miR-548aq-3p, hsa-miR-548z, hsa-miR-132-3p, hsa-miR-411-5p, hsa-miR-888-5p,
hsa-miR-512-3p, hsa-miR-744-3p, hsa-miR-6783-3p, hsa-miR-302e, hsa-miR-4424, hsa-miR-6826-3p, hsa-miR-455-3p, hsa-miR-4776-3p, hsa-miR-552-3p, hsa-miR-5680, hsa-miR-877-5p, hsa-miR-1247-3p, hsa-miR-106a-3p, hsa-miR-204-5p, hsa-miR-1228-3p, hsa-miR-513a-3p, hsa-miR-6742-3p, hsa-miR-151a-5p, hsa-miR-3622a-3p, hsa-miR-6744-3p, hsa-miR-6073, hsa-miR-26a-5p, hsa-miR-548aw, hsa-miR-3127-3p, hsa-miR-548az-3p,
hsa-miR-122b-3p, hsa-miR-579-3p, hsa-miR-7-2-3p, hsa-miR-4458, hsa-miR-223-5p, hsa-miR-6840-3p, hsa-miR-6764-5p, hsa-miR-5589-5p, hsa-miR-193b-3p, hsa-miR-30d-3p, hsa-miR-520a-3p, hsa-miR-607, hsa-miR-130b-5p, hsa-miR-2355-5p, hsa-miR-5089-3p, hsa-miR-302a-3p, hsa-miR-1304-3p, hsa-miR-652-3p, hsa-miR-1257, hsa-miR-520d-5p, hsa-miR-183-3p, hsa-miR-3116, hsa-miR-190a-3p, hsa-miR-3976, hsa-miR-513c-3p,
hsa-miR-4496, hsa-miR-548av-3p, hsa-miR-548aj-3p, hsa-miR-625-3p, hsa-miR-33a-5p, hsa-miR-7107-5p, hsa-miR-4433a-3p, hsa-miR-7114-3p, hsa-miR-302d-5p, hsa-miR-605-3p, hsa-miR-4517, hsa-miR-8057, hsa-miR-4757-5p, hsa-miR-505-3p, hsa-miR-374b-5p, hsa-miR-409-3p, hsa-miR-8073, hsa-miR-454-3p, hsa-miR-378a-3p, hsa-miR-181b-5p, hsa-miR-7156-3p, hsa-miR-3135b, hsa-miR-8088, hsa-miR-199a-5p, hsa-miR-6852-5p,
hsa-miR-5582-3p, hsa-miR-3611, hsa-miR-129-1-3p, hsa-miR-381-3p, hsa-miR-6815-5p, hsa-miR-1284, hsa-miR-494-3p, hsa-miR-4701-5p, hsa-miR-302c-3p, hsa-miR-577, hsa-miR-25-3p, hsa-miR-4430, hsa-miR-379-5p, hsa-miR-4489, hsa-miR-378a-5p, hsa-miR-28-5p, hsa-miR-221-3p, hsa-miR-1343-3p, hsa-miR-6865-5p, hsa-miR-4423-5p, hsa-miR-20a-5p, hsa-miR-197-3p, hsa-miR-548au-3p, hsa-miR-6822-5p, hsa-miR-520d-3p,
hsa-miR-361-5p, hsa-miR-571, hsa-miR-4312, hsa-miR-449b-5p, hsa-miR-548ae-3p, hsa-miR-425-3p, hsa-miR-4750-3p, hsa-miR-365b-3p, hsa-miR-138-5p, hsa-miR-548p, hsa-miR-4477b, hsa-miR-1-3p, hsa-miR-377-5p, hsa-miR-3929, hsa-miR-143-5p, hsa-miR-6726-3p, hsa-miR-1255b-5p, hsa-miR-4724-5p, hsa-miR-212-3p, hsa-miR-6756-3p, hsa-miR-6846-3p, hsa-miR-6509-5p, hsa-miR-519c-3p, hsa-miR-1208, hsa-miR-5692b,
hsa-miR-6833-3p, hsa-miR-130a-3p, hsa-miR-4500, hsa-miR-6735-3p, hsa-miR-15a-5p, hsa-miR-148a-3p, hsa-miR-1296-5p, hsa-let-7i-5p, hsa-miR-384, hsa-miR-548as-3p, hsa-miR-4716-5p, hsa-miR-186-5p, hsa-miR-6832-3p, hsa-miR-520c-3p, hsa-miR-646, hsa-miR-185-3p, hsa-miR-650, hsa-miR-6089, hsa-miR-3151-5p, hsa-miR-3714, hsa-miR-26b-3p, hsa-miR-101-3p, hsa-miR-580-3p, hsa-miR-6506-5p, hsa-miR-324-5p,
hsa-miR-203a-5p, hsa-miR-500a-5p, hsa-miR-3199, hsa-miR-7853-5p, hsa-miR-6873-3p, hsa-miR-17-5p, hsa-miR-6792-3p, hsa-miR-124-3p, hsa-miR-328-3p, hsa-miR-3613-3p, hsa-miR-155-5p, hsa-miR-532-3p, hsa-miR-4524a-3p, hsa-miR-146a-5p, hsa-miR-1289, hsa-miR-6514-5p, hsa-miR-141-3p, hsa-miR-615-3p, hsa-miR-4451, hsa-miR-372-3p, hsa-miR-583, hsa-miR-6872-3p, hsa-miR-3612, hsa-miR-7-1-3p, hsa-miR-423-3p,
hsa-miR-215-5p, hsa-miR-340-5p, hsa-let-7a-5p, hsa-miR-4729, hsa-miR-34c-5p, hsa-miR-4433b-3p, hsa-miR-4682, hsa-miR-4683, hsa-miR-6878-3p, hsa-miR-496, hsa-miR-6511b-3p, hsa-miR-7109-3p, hsa-miR-4666a-5p, hsa-miR-31-3p, hsa-miR-5581-3p, hsa-miR-4436b-5p, hsa-miR-22-5p, hsa-miR-664b-3p, hsa-miR-148b-3p, hsa-miR-4482-5p, hsa-miR-182-5p, hsa-miR-1292-5p, hsa-miR-221-5p, hsa-miR-7845-5p, hsa-miR-595
